Organism: Homo sapiens
Source: Harmonizome dataset DISEASES Text-mining Gene-Disease Association Evidence Scores
Set type: disease
Association: gene-disease associations from automated text-mining of biomedical literature
Measurement: association by text-mining

Genes (35):
TOMM5, ING4, CTSH, TOMM40, SERPINH1, DEFB1, CD4, MUC1, CRP, TNC, CLDN3, CCL18, CLDN4, CLDN5, TP63, CLDN1, CLDN7, CXCL8, KRT18, S100A9, CCL13, TNFRSF1B, CDH2, TXN, CTSS,
MMP7, SMUG1, CSF2, MMP2, ACTB, SHH, MMP9, ACTG1, CTSB, TNFRSF1A

Gene list: cryptogenic organizing pneumonia
An idiopathic interstitial pneumonia characterized by lung inflammation and scarring that obstructs the small airways and air sacs of the lungs (alveoli). A flu-like illness, with a cough, fever, a feeling of illness (malaise), fatigue, and weight loss, heralds the onset in about 50% of people. Frequent presence of crackling sounds (called Velcro crackles) when the doctor listens with a stethoscope. (Human Disease Ontology, DOID_0050157)
